# DASH complex

Organism: Candidozyma auris
Source: Gene Ontology annotations
Aspect: cellular component
Evidence codes: IEA electronic annotation

A large protein complex, containing around 8-10 subunits in yeast, including Duo1p, Dam1p, Dad1p and Ask1p. The complex forms part of the outer kinetochore, associates with microtubules when the kinetochore attaches to the spindle, and plays a role in spindle attachment, chromosome segregation and spindle stability.

Genes annotated directly: part of, IEA (12):
- CJI97_004054
- CJI97_002797
- CJI97_000623
- B9J08_005202
- CJI97_000452
- B9J08_002720
- CJI97_000802
- CJI97_000135
- B9J08_003969
- CJI97_005285
- B9J08_000130
- CJI97_002773

Identifier: GO:0042729
Synonyms: condensed nuclear chromosome kinetochore-associated DASH complex; Dam1 complex; DDD complex; Duo1p-Dam1p-Dad1p complex
Parent terms: is a nuclear protein-containing complex; part of outer kinetochore
